positive regulation of Wnt signaling pathway (GO:0030177)
Homo sapiens, miEAA, GO Annotations indirect mature

microRNAs (635):
hsa-let-7a-5p, hsa-let-7b-5p, hsa-let-7c-5p, hsa-let-7d-5p, hsa-let-7e-5p, hsa-let-7f-5p, hsa-let-7g-5p, hsa-let-7i-5p, hsa-miR-1-3p, hsa-miR-100-5p, hsa-miR-101-5p, hsa-miR-103a-2-5p, hsa-miR-103a-3p, hsa-miR-105-5p, hsa-miR-106a-3p, hsa-miR-106a-5p, hsa-miR-106b-3p, hsa-miR-106b-5p, hsa-miR-107, hsa-miR-10a-5p, hsa-miR-10b-3p, hsa-miR-10b-5p, hsa-miR-1182, hsa-miR-1183, hsa-miR-1184,
hsa-miR-1185-5p, hsa-miR-1205, hsa-miR-1207-5p, hsa-miR-1208, hsa-miR-1226-3p, hsa-miR-1227-5p, hsa-miR-122b-3p, hsa-miR-1237-3p, hsa-miR-124-3p, hsa-miR-124-5p, hsa-miR-1245b-3p, hsa-miR-1248, hsa-miR-1250-3p, hsa-miR-1253, hsa-miR-1255a, hsa-miR-1255b-5p, hsa-miR-1256, hsa-miR-125a-3p, hsa-miR-125a-5p, hsa-miR-125b-5p, hsa-miR-1260a, hsa-miR-1260b, hsa-miR-1262, hsa-miR-1266-3p, hsa-miR-1266-5p,
hsa-miR-127-3p, hsa-miR-1273h-5p, hsa-miR-1277-5p, hsa-miR-128-1-5p, hsa-miR-128-2-5p, hsa-miR-129-1-3p, hsa-miR-129-2-3p, hsa-miR-1295b-5p, hsa-miR-1301-5p, hsa-miR-1304-5p, hsa-miR-130a-3p, hsa-miR-130a-5p, hsa-miR-130b-3p, hsa-miR-1343-5p, hsa-miR-136-3p, hsa-miR-136-5p, hsa-miR-138-1-3p, hsa-miR-138-5p, hsa-miR-139-5p, hsa-miR-140-3p, hsa-miR-141-5p, hsa-miR-143-3p, hsa-miR-143-5p, hsa-miR-146a-5p, hsa-miR-146b-5p,
hsa-miR-147a, hsa-miR-148a-3p, hsa-miR-148b-3p, hsa-miR-149-3p, hsa-miR-149-5p, hsa-miR-152-3p, hsa-miR-154-5p, hsa-miR-155-5p, hsa-miR-1587, hsa-miR-15a-3p, hsa-miR-15a-5p, hsa-miR-15b-5p, hsa-miR-16-1-3p, hsa-miR-16-5p, hsa-miR-17-5p, hsa-miR-181a-5p, hsa-miR-181b-2-3p, hsa-miR-181b-3p, hsa-miR-1825, hsa-miR-1827, hsa-miR-183-5p, hsa-miR-185-3p, hsa-miR-186-5p, hsa-miR-188-3p, hsa-miR-18a-5p,
hsa-miR-1908-5p, hsa-miR-1909-3p, hsa-miR-190a-3p, hsa-miR-1912-3p, hsa-miR-192-5p, hsa-miR-193a-5p, hsa-miR-193b-3p, hsa-miR-194-3p, hsa-miR-195-5p, hsa-miR-196a-5p, hsa-miR-197-3p, hsa-miR-199a-5p, hsa-miR-199b-5p, hsa-miR-19a-3p, hsa-miR-19a-5p, hsa-miR-19b-1-5p, hsa-miR-19b-3p, hsa-miR-203b-3p, hsa-miR-206, hsa-miR-20a-5p, hsa-miR-20b-5p, hsa-miR-21-3p, hsa-miR-21-5p, hsa-miR-2110, hsa-miR-215-5p,
hsa-miR-216b-5p, hsa-miR-217-5p, hsa-miR-218-5p, hsa-miR-22-3p, hsa-miR-221-3p, hsa-miR-222-3p, hsa-miR-223-5p, hsa-miR-2278, hsa-miR-23a-3p, hsa-miR-23a-5p, hsa-miR-23b-3p, hsa-miR-23b-5p, hsa-miR-23c, hsa-miR-24-1-5p, hsa-miR-24-2-5p, hsa-miR-24-3p, hsa-miR-2467-3p, hsa-miR-2467-5p, hsa-miR-25-5p, hsa-miR-2681-5p, hsa-miR-26b-5p, hsa-miR-27a-3p, hsa-miR-27a-5p, hsa-miR-296-3p, hsa-miR-297,
hsa-miR-29a-3p, hsa-miR-29b-3p, hsa-miR-301a-3p, hsa-miR-301b-3p, hsa-miR-3064-5p, hsa-miR-30b-3p, hsa-miR-30d-5p, hsa-miR-3119, hsa-miR-3122, hsa-miR-3124-3p, hsa-miR-3130-5p, hsa-miR-3133, hsa-miR-3136-5p, hsa-miR-3138, hsa-miR-3144-3p, hsa-miR-3147, hsa-miR-3148, hsa-miR-3150a-3p, hsa-miR-3151-5p, hsa-miR-3153, hsa-miR-3154, hsa-miR-3158-5p, hsa-miR-3161, hsa-miR-3162-3p, hsa-miR-3163,
hsa-miR-3173-3p, hsa-miR-3175, hsa-miR-3180, hsa-miR-3180-3p, hsa-miR-3183, hsa-miR-3185, hsa-miR-3186-3p, hsa-miR-3187-3p, hsa-miR-3188, hsa-miR-3192-5p, hsa-miR-3196, hsa-miR-320a-3p, hsa-miR-328-3p, hsa-miR-331-5p, hsa-miR-335-3p, hsa-miR-335-5p, hsa-miR-337-3p, hsa-miR-338-3p, hsa-miR-339-5p, hsa-miR-340-5p, hsa-miR-342-5p, hsa-miR-346, hsa-miR-34a-5p, hsa-miR-34c-5p, hsa-miR-3605-5p,
hsa-miR-3606-3p, hsa-miR-3609, hsa-miR-361-5p, hsa-miR-3611, hsa-miR-3613-3p, hsa-miR-3616-5p, hsa-miR-3617-5p, hsa-miR-3620-3p, hsa-miR-3620-5p, hsa-miR-3622b-5p, hsa-miR-3651, hsa-miR-3658, hsa-miR-3666, hsa-miR-3667-3p, hsa-miR-3670, hsa-miR-3671, hsa-miR-3672, hsa-miR-3677-5p, hsa-miR-3678-3p, hsa-miR-3679-3p, hsa-miR-3679-5p, hsa-miR-3680-3p, hsa-miR-3682-3p, hsa-miR-3688-3p, hsa-miR-3689a-3p,
hsa-miR-3689b-3p, hsa-miR-3689c, hsa-miR-3689d, hsa-miR-369-3p, hsa-miR-371a-5p, hsa-miR-371b-5p, hsa-miR-372-5p, hsa-miR-373-5p, hsa-miR-374a-5p, hsa-miR-374b-3p, hsa-miR-374c-3p, hsa-miR-374c-5p, hsa-miR-377-5p, hsa-miR-3909, hsa-miR-3911, hsa-miR-3913-5p, hsa-miR-3923, hsa-miR-3924, hsa-miR-3927-3p, hsa-miR-3929, hsa-miR-3942-3p, hsa-miR-3942-5p, hsa-miR-3944-5p, hsa-miR-3973, hsa-miR-3975,
hsa-miR-410-3p, hsa-miR-412-3p, hsa-miR-421, hsa-miR-422a, hsa-miR-423-5p, hsa-miR-424-5p, hsa-miR-4255, hsa-miR-4260, hsa-miR-4263, hsa-miR-4265, hsa-miR-4271, hsa-miR-4272, hsa-miR-4277, hsa-miR-4282, hsa-miR-4283, hsa-miR-4284, hsa-miR-4287, hsa-miR-4289, hsa-miR-4291, hsa-miR-4292, hsa-miR-4295, hsa-miR-4296, hsa-miR-4310, hsa-miR-4311, hsa-miR-4319,
hsa-miR-4322, hsa-miR-4323, hsa-miR-433-5p, hsa-miR-4420, hsa-miR-4425, hsa-miR-4435, hsa-miR-4439, hsa-miR-4451, hsa-miR-4458, hsa-miR-4462, hsa-miR-4463, hsa-miR-4467, hsa-miR-4469, hsa-miR-4478, hsa-miR-4480, hsa-miR-4482-3p, hsa-miR-4482-5p, hsa-miR-4489, hsa-miR-4492, hsa-miR-4498, hsa-miR-449a, hsa-miR-449b-5p, hsa-miR-4500, hsa-miR-450a-1-3p, hsa-miR-450b-5p,
hsa-miR-452-5p, hsa-miR-4524a-5p, hsa-miR-4524b-5p, hsa-miR-4530, hsa-miR-4537, hsa-miR-454-3p, hsa-miR-455-3p, hsa-miR-455-5p, hsa-miR-4635, hsa-miR-4640-3p, hsa-miR-4649-3p, hsa-miR-4651, hsa-miR-4656, hsa-miR-4659a-3p, hsa-miR-4659a-5p, hsa-miR-4659b-3p, hsa-miR-4659b-5p, hsa-miR-4662a-5p, hsa-miR-4664-5p, hsa-miR-4667-3p, hsa-miR-4667-5p, hsa-miR-4670-3p, hsa-miR-4671-5p, hsa-miR-4675, hsa-miR-4676-3p,
hsa-miR-4678, hsa-miR-4685-3p, hsa-miR-4687-5p, hsa-miR-4693-3p, hsa-miR-4695-5p, hsa-miR-4699-3p, hsa-miR-4700-5p, hsa-miR-4701-3p, hsa-miR-4701-5p, hsa-miR-4703-5p, hsa-miR-4706, hsa-miR-4708-3p, hsa-miR-4709-3p, hsa-miR-4711-5p, hsa-miR-4712-3p, hsa-miR-4722-5p, hsa-miR-4723-3p, hsa-miR-4725-3p, hsa-miR-4728-5p, hsa-miR-4729, hsa-miR-4733-3p, hsa-miR-4733-5p, hsa-miR-4735-5p, hsa-miR-4741, hsa-miR-4747-5p,
hsa-miR-4749-5p, hsa-miR-4752, hsa-miR-4758-3p, hsa-miR-4762-5p, hsa-miR-4767, hsa-miR-4768-3p, hsa-miR-4768-5p, hsa-miR-4770, hsa-miR-4776-3p, hsa-miR-4777-5p, hsa-miR-4783-5p, hsa-miR-4795-3p, hsa-miR-4797-5p, hsa-miR-4799-5p, hsa-miR-4800-5p, hsa-miR-484, hsa-miR-485-5p, hsa-miR-486-3p, hsa-miR-489-3p, hsa-miR-490-3p, hsa-miR-495-3p, hsa-miR-497-5p, hsa-miR-498-5p, hsa-miR-5001-5p, hsa-miR-5002-3p,
hsa-miR-5002-5p, hsa-miR-5007-3p, hsa-miR-5009-3p, hsa-miR-5011-5p, hsa-miR-503-5p, hsa-miR-504-5p, hsa-miR-505-3p, hsa-miR-507, hsa-miR-5088-3p, hsa-miR-5093, hsa-miR-5100, hsa-miR-511-3p, hsa-miR-512-5p, hsa-miR-513a-3p, hsa-miR-513c-3p, hsa-miR-516a-3p, hsa-miR-5186, hsa-miR-518d-5p, hsa-miR-518e-3p, hsa-miR-518e-5p, hsa-miR-518f-5p, hsa-miR-5196-5p, hsa-miR-519a-5p, hsa-miR-519b-5p, hsa-miR-519c-5p,
hsa-miR-519d-3p, hsa-miR-520c-5p, hsa-miR-520g-3p, hsa-miR-520g-5p, hsa-miR-520h, hsa-miR-522-5p, hsa-miR-523-5p, hsa-miR-524-3p, hsa-miR-525-3p, hsa-miR-526a-5p, hsa-miR-526b-3p, hsa-miR-532-5p, hsa-miR-542-3p, hsa-miR-545-3p, hsa-miR-548a-3p, hsa-miR-548aa, hsa-miR-548ac, hsa-miR-548ae-3p, hsa-miR-548ag, hsa-miR-548ah-3p, hsa-miR-548ah-5p, hsa-miR-548ai, hsa-miR-548aj-3p, hsa-miR-548am-3p, hsa-miR-548ao-3p,
hsa-miR-548ap-3p, hsa-miR-548aq-3p, hsa-miR-548ar-3p, hsa-miR-548at-3p, hsa-miR-548ay-3p, hsa-miR-548az-3p, hsa-miR-548b-3p, hsa-miR-548ba, hsa-miR-548bb-3p, hsa-miR-548d-3p, hsa-miR-548e-3p, hsa-miR-548f-3p, hsa-miR-548g-3p, hsa-miR-548h-3p, hsa-miR-548j-3p, hsa-miR-548l, hsa-miR-548n, hsa-miR-548s, hsa-miR-548t-3p, hsa-miR-548x-3p, hsa-miR-548z, hsa-miR-552-3p, hsa-miR-557, hsa-miR-558, hsa-miR-5581-3p,
hsa-miR-5582-3p, hsa-miR-5585-3p, hsa-miR-5586-3p, hsa-miR-5590-5p, hsa-miR-5591-3p, hsa-miR-564, hsa-miR-567, hsa-miR-5688, hsa-miR-5690, hsa-miR-5692a, hsa-miR-570-5p, hsa-miR-5700, hsa-miR-5701, hsa-miR-573, hsa-miR-574-5p, hsa-miR-576-5p, hsa-miR-580-3p, hsa-miR-580-5p, hsa-miR-582-3p, hsa-miR-584-3p, hsa-miR-586, hsa-miR-588, hsa-miR-590-3p, hsa-miR-598-3p, hsa-miR-605-5p,
hsa-miR-607, hsa-miR-6076, hsa-miR-608, hsa-miR-6083, hsa-miR-6086, hsa-miR-6088, hsa-miR-6132, hsa-miR-6134, hsa-miR-615-3p, hsa-miR-616-5p, hsa-miR-622, hsa-miR-625-3p, hsa-miR-627-3p, hsa-miR-633, hsa-miR-634, hsa-miR-641, hsa-miR-644a, hsa-miR-646, hsa-miR-6499-3p, hsa-miR-6502-5p, hsa-miR-6505-5p, hsa-miR-6507-3p, hsa-miR-6507-5p, hsa-miR-651-3p, hsa-miR-6510-5p,
hsa-miR-6512-3p, hsa-miR-6513-5p, hsa-miR-6516-5p, hsa-miR-652-3p, hsa-miR-653-3p, hsa-miR-655-3p, hsa-miR-661, hsa-miR-663a, hsa-miR-665, hsa-miR-6720-5p, hsa-miR-6722-3p, hsa-miR-6733-5p, hsa-miR-6734-3p, hsa-miR-6736-5p, hsa-miR-6737-5p, hsa-miR-6739-5p, hsa-miR-6740-3p, hsa-miR-6742-3p, hsa-miR-6746-5p, hsa-miR-6747-5p, hsa-miR-6749-3p, hsa-miR-6754-3p, hsa-miR-6756-5p, hsa-miR-6758-3p, hsa-miR-6760-3p,
hsa-miR-6763-5p, hsa-miR-6765-5p, hsa-miR-6766-5p, hsa-miR-6769b-3p, hsa-miR-6770-5p, hsa-miR-6771-5p, hsa-miR-6776-3p, hsa-miR-6776-5p, hsa-miR-6779-3p, hsa-miR-6779-5p, hsa-miR-6780a-5p, hsa-miR-6780b-5p, hsa-miR-6781-5p, hsa-miR-6785-5p, hsa-miR-6787-5p, hsa-miR-6791-5p, hsa-miR-6793-3p, hsa-miR-6793-5p, hsa-miR-6795-3p, hsa-miR-6796-3p, hsa-miR-6797-3p, hsa-miR-6799-5p, hsa-miR-6807-3p, hsa-miR-6808-5p, hsa-miR-6809-3p,
hsa-miR-6812-5p, hsa-miR-6814-3p, hsa-miR-6816-5p, hsa-miR-6817-3p, hsa-miR-6819-5p, hsa-miR-6820-5p, hsa-miR-6825-5p, hsa-miR-6826-3p, hsa-miR-6829-5p, hsa-miR-6831-5p, hsa-miR-6832-3p, hsa-miR-6833-3p, hsa-miR-6833-5p, hsa-miR-6836-5p, hsa-miR-6837-3p, hsa-miR-6838-5p, hsa-miR-6845-3p, hsa-miR-6846-3p, hsa-miR-6847-5p, hsa-miR-6849-3p, hsa-miR-6851-5p, hsa-miR-6852-3p, hsa-miR-6852-5p, hsa-miR-6853-5p, hsa-miR-6859-3p,
hsa-miR-6864-3p, hsa-miR-6867-3p, hsa-miR-6867-5p, hsa-miR-6868-3p, hsa-miR-6872-3p, hsa-miR-6872-5p, hsa-miR-6873-3p, hsa-miR-6875-3p, hsa-miR-6878-5p, hsa-miR-6883-5p, hsa-miR-6884-5p, hsa-miR-6887-3p, hsa-miR-6888-5p, hsa-miR-6891-5p, hsa-miR-6893-5p, hsa-miR-6895-3p, hsa-miR-7106-5p, hsa-miR-711, hsa-miR-7110-3p, hsa-miR-7111-3p, hsa-miR-7112-3p, hsa-miR-7112-5p, hsa-miR-7113-3p, hsa-miR-7151-3p, hsa-miR-7153-5p,
hsa-miR-7155-5p, hsa-miR-7157-5p, hsa-miR-7158-3p, hsa-miR-7159-3p, hsa-miR-7160-5p, hsa-miR-744-5p, hsa-miR-7515, hsa-miR-759, hsa-miR-760, hsa-miR-762, hsa-miR-766-3p, hsa-miR-770-5p, hsa-miR-7706, hsa-miR-7851-3p, hsa-miR-8089, hsa-miR-873-3p, hsa-miR-873-5p, hsa-miR-875-5p, hsa-miR-887-5p, hsa-miR-891b, hsa-miR-892a, hsa-miR-892c-3p, hsa-miR-9-5p, hsa-miR-92a-3p, hsa-miR-92b-3p,
hsa-miR-93-5p, hsa-miR-933, hsa-miR-936, hsa-miR-939-5p, hsa-miR-940, hsa-miR-943, hsa-miR-95-5p, hsa-miR-9500, hsa-miR-98-5p, hsa-miR-99a-5p
